Organism: Homo sapiens
Source: ChIP-Atlas target genes
Method: ChIP-seq peaks within 5 kb of the transcription start site, averaged over public experiments; at most 1,000 genes are listed

Genes ranked by mean peak score (164):
PTPDC1, SMCO1, FRG2C, CYP4X1, FAM184A, PDCD7, AKAP19, ZNF324B, PRSS38, IGFALS, DUX4, SLC46A1, FRG2, OR2AP1, ZNF550, TRIM69, HYAL1, PAGE3, TTC38, PKDREJ, MTRNR2L1, NLRP2B, TLR1, ZSCAN31, SLC25A48,
KLRD1, GAGE12J, GAGE12G, GAGE12D, RPS29, CALCRL, PRKAR1A, KMT2A, GSTA4, TIGD2, C1QTNF6, CDYL, DHRS4L2, KRTAP4-8, CRY1, NAT8, NPHS2, S100Z, ATP9B, CNOT3, TDP2, ACOT13, ZNF567, TRIM36, AACS,
CFAP43, CLEC12A, CCDC200, PDE4D, IL3RA, OR1L8, KRTAP4-11, ZNFX1, MNAT1, ARB2A, NPFFR2, VBP1, GAL3ST2, CATSPERE, CASP4, COL23A1, TAS2R16, APOL1, RABGAP1L, ABCG2, WASHC4, SLAIN1, KCNN2, LIPF, SH3GL2,
TEKTIP1, SLC4A8, ST6GAL1, OCSTAMP, ALG1L1P, KRTAP19-2, OR2D3, ZC3H11D, RLIG1, UGDH, SLC22A15, OR52B6, OR2T1, ABCD2, SETDB1, CMTM1, KRTAP2-3, KRTAP2-2, PITPNA, EPM2A, ASIC5, LCE1A, OR6C70, CHURC1-FNTB, CHURC1,
RFX5, SAMSN1, ITGBL1, CRX, ACOT6, RYK, PSMC1, MFSD6, IQCM, MMP20, KDR, DAB1, OR2D2, TRIM77, NXT2, CEACAM21, IL36RN, IL36B, GAGE1, GPRIN3, OR2A12, OPRL1, LKAAEAR1, LOC647264, SPATS1,
SRI, DEFB1, CMKLR1, DHRS4L1, ZNF546, SQSTM1, MGAT4B, IL1R1, SVBP, ERMAP, CLDN16, C2CD2, TRIM32, ASTN2, PEF1, C9orf153, SPAAR, SI, CLU, OXCT1, PHTF2, LINGO2, CDC25B, EVC2, LOC102724265,
RUSC2, DOCK6, TCTN3, MS4A18, LRRC8B, MYH2, USP17L15, USP17L22, USP17L20, TMEM43, CHCHD4, NRL, DCAF11, CD300LD

Factor: ZNF486 (zinc finger protein 486)
